Organism: Homo sapiens
Source: Rat Genome Database disease ontology annotations
Evidence codes: EXP inferred from experiment; IDA direct assay; IEP expression pattern; IMP mutant phenotype; ISO sequence orthology

Genes annotated directly (58):
- SOD2 (superoxide dismutase 2): treatment, ISO PMID:26073907
- IL4 (interleukin 4): treatment, ISO PMID:24986445
- OTC (ornithine transcarbamylase): ISO PMID:17224795
- IL18 (interleukin 18): ISO PMID:23589298
- ADM (adrenomedullin): ISO PMID:15973109 | treatment, IDA PMID:18403050
- GJA5 (gap junction protein alpha 5): ISO PMID:19077877
- HMOX1 (heme oxygenase 1): ISO PMID:20514418 | severity, ISO PMID:20819606
- NFKBIA (NFKB inhibitor alpha): treatment, ISO PMID:11557243
- IFNG (interferon gamma): ISO PMID:19439114
- SIRT1 (sirtuin 1): ISO PMID:21554952 | treatment, ISO PMID:22113495
- CASP8 (caspase 8): ISO PMID:29061477
- MPO (myeloperoxidase): EXP from CTD PMID:21192278
- VWF (von Willebrand factor): ISO PMID:15748447
- BAD (BCL2 associated agonist of cell death): ISO PMID:15345971
- MTOR (mechanistic target of rapamycin kinase): treatment, ISO PMID:24204984
- CFH (complement factor H): ISO PMID:15973109 | treatment, IDA PMID:18403050; IDA PMID:18496585
- HSPA1B: ISO PMID:22266570
- GFER (growth factor, augmenter of liver regeneration): ISO PMID:23073658
- NOS3 (nitric oxide synthase 3): ISO PMID:15854664 | treatment, ISO PMID:29122552
- HSPA1A: ISO PMID:22266570
- MMP9 (matrix metallopeptidase 9): treatment, ISO PMID:16141011
- C3 (complement C3): ISO PMID:26687560
- ARG2 (arginase 2): ISO PMID:20699748
- CXCL1 (C-X-C motif chemokine ligand 1): EXP from CTD PMID:21192278; ISO PMID:21168948
- ESR2 (estrogen receptor 2): ISO PMID:16859701
- TLR4 (toll like receptor 4): severity, ISO PMID:25049041
- PTGER2 (prostaglandin E receptor 2): ISO PMID:28661205
- ICAM1 (intercellular adhesion molecule 1): EXP from CTD PMID:21192278; ISO PMID:19828841
- GPT (glutamic--pyruvic transaminase): treatment, ISO PMID:16141011
- TREM1 (triggering receptor expressed on myeloid cells 1): ameliorates, ISO PMID:19333144
- IL6 (interleukin 6): EXP from CTD PMID:21192278; ISO PMID:21168948; ISO PMID:24163503
- CNR1 (cannabinoid receptor 1): ISO PMID:19493421
- IL10 (interleukin 10): ISO PMID:19160132
- TFAM (transcription factor A, mitochondrial): ISO PMID:22469910
- TGFB1 (transforming growth factor beta 1): treatment, ISO PMID:16141011
- CD36 (CD36 molecule (CD36 blood group)): IEP PMID:24317495
- GJA1 (gap junction protein alpha 1): ISO PMID:19077877
- SLC9A1 (solute carrier family 9 member A1): EXP from CTD PMID:17724433; ISO PMID:19384202
- CUL5 (cullin 5): ISO PMID:12635525
- HP (haptoglobin): ISO PMID:20016403
- MYC (MYC proto-oncogene, bHLH transcription factor): treatment, ISO PMID:22113495
- NOS2 (nitric oxide synthase 2): ISO PMID:15854664
- CASP3 (caspase 3): ISO PMID:29061477
- BCL2 (BCL2 apoptosis regulator): ISO PMID:17693937
- MAPK1 (mitogen-activated protein kinase 1): ISO PMID:22392145
- CXCL2 (C-X-C motif chemokine ligand 2): EXP from CTD PMID:21192278
- ESR1 (estrogen receptor 1): severity, ISO PMID:20195535
- TNF (tumor necrosis factor): EXP from CTD PMID:21192278; ISO PMID:24163503 | treatment, ISO PMID:24315526
- F2 (coagulation factor II, thrombin): ISO PMID:21550061
- EPO (erythropoietin): treatment, IDA PMID:20539178
- TIMP1 (TIMP metallopeptidase inhibitor 1): treatment, ISO PMID:16141011
- F8 (coagulation factor VIII): ISO PMID:15748447
- RELA (RELA proto-oncogene, NF-kB subunit): IEP PMID:17950083; ISO PMID:17950078; ISO PMID:18469645
- IL1A (interleukin 1 alpha): ISO PMID:15580020
- GLUL (glutamate-ammonia ligase): treatment, ISO PMID:12766648
- ANGPT1 (angiopoietin 1): IMP PMID:18344375
- BCL2L1 (BCL2 like 1): ISO PMID:17224795
- IL1B (interleukin 1 beta): ISO PMID:15580020; ISO PMID:17545943 | severity, ISO PMID:21336199

Disease: Hemorrhagic Shock
Acute hemorrhage or excessive fluid loss resulting in HYPOVOLEMIA.
Identifier: DOID:9001708
Parent terms: is a Shock; is a Hemorrhage
